Structure: adult brain cell body glial cell
Species: Drosophila melanogaster
Database: Alliance of Genome Resources curated wild-type expression
Description: Glial cell of the adult that is associated with the cell body rind of the brain. They have multiple lamelliform processes that intercalate in between neurons and wrap neuronal cell bodies (Hartenstein, 2011). They also wrap neuronal processes as they travel across the cell body rind (Kremer et al., 2017).
Identifier: FBbt:00100501
Synonyms: adult brain CG; adult brain cortex associated glial cell; adult brain cortex glial cell
Parent terms: is a adult cell body glial cell; part of adult brain cell body glial mesh
Child terms with annotated genes: adult optic lobe cell body glial cell (8)

Genes expressed here (20):
- Akap200 (A kinase anchor protein 200): (adult stage, in situ reporter) PMID:31286069; (adult stage, in situ reporter) PMID:23325253
- apt (apontic): (adult stage, in situ reporter) PMID:25426014
- CG3036 (uncharacterized protein): (adult stage, in situ reporter) PMID:25426014
- CG8036 (uncharacterized protein): (adult stage, in situ reporter) PMID:25426014
- CtsL1 (Cathepsin L1): (adult stage, immunohistochemistry) PMID:31286069
- Dh31-R (Diuretic hormone 31 Receptor): (adult stage, in situ reporter) PMID:30799021
- Dmtn (Dementin): (adult stage, in situ reporter) PMID:23409049
- drpr (draper): (adult stage, in situ reporter) PMID:25369313; (adult stage, immunohistochemistry) PMID:25369313
- Eaat1 (Excitatory amino acid transporter 1): (adult stage, in situ reporter) PMID:28564598
- hry (hairy): (adult stage, immunohistochemistry) PMID:25426014
- Ilk (Integrin linked kinase): (adult stage, in situ reporter) PMID:25426014
- ITP (Ion transport peptide): (adult stage, in situ reporter) PMID:30799021
- MFS14 (Major Facilitator Superfamily Transporter 14): (adult stage, in situ reporter) PMID:25426014
- myo (myoglianin): (adult stage, in situ reporter) PMID:29615416
- nrv2 (nervana 2): (adult stage, in situ reporter) PMID:29138279
- Oda (Ornithine decarboxylase antizyme): (adult stage, in situ reporter) PMID:25426014
- Tsp42Ed (Tetraspanin 42Ed): (adult stage, in situ reporter) PMID:25426014
- Vha55 (Vacuolar H[+]-ATPase 55kD subunit): (adult stage, in situ reporter) PMID:25426014
- vkg (viking): (adult stage, in situ reporter) PMID:25426014
- wrapper (wrapper): (pharate adult stage, in situ reporter) PMID:35225404; (pharate adult stage P15(i), in situ reporter) PMID:35225404; 19 more

Further genes annotated to more specific terms (7):
- dimm (dimmed)
- Gli (Gliotactin)
- Inx2 (Innexin 2)
- moody (moody)
- Ncc69 (sodium chloride cotransporter 69)
- Ntan1 (N-terminal amidohydrolase 1)
- sws (swiss cheese)
